# Dendritic cells, Muscle

Organism: Homo sapiens
Source: singleCellBase
Tissue: Muscle

Markers, PMID 31708437 (1):
CLEC9A

Markers, PMID 31708437 (2):
CD1C CLEC10A

Subtypes: CDC1; CDC2
Papers: Clonally Expanded T Cells Reveal Immunogenicity of Rhabdoid Tumors
